Disease: familial lipase maturation factor 1 deficiency
Species: Xenopus laevis
Database: Alliance of Genome Resources disease annotations
Description: A familial chylomicronemia syndrome characterized by hypertriglyceridemia, chylomicronemia, and decreased lipase activity that has material basis in homozygous mutation in the LMF1 gene on chromosome 16p13.3.
Identifier: DOID:0111422
Synonyms: combined lipase deficiency; familial LMF1 deficiency; lipoprotein lipase deficiency with hepatic triglyceride lipase deficiency; LMF1-related condition; LMF1-RELATED DISORDERS; Lpl And Hl Deficiency
Parent terms: is a autosomal recessive disease; is a familial chylomicronemia syndrome
Evidence codes: IEA electronic annotation

Associated genes (1):
- lmf1.L (lipase maturation factor 1 L homeolog): implicated via orthology, IEA based on LMF1 (Hsa)
